# NKX1-1 (NK1 homeobox 1)

Organism: Homo sapiens
Source: ChEA3 tissue library, innate immunity
Content: genes co-expressed with the factor in samples of this tissue

Co-expressed genes (300):
DUX4L20, DUX4L22, DUX4L23, DUX4L24, RP1-85D24.1, RP11-466P24.5, DUX4L25, DUX4L21, MED14P1, RP11-118M12.1, RP11-3B7.7, TSPY4, DUX4L4, RP11-646J21.7, NOS2P4, DUX4L29, AL050303.12, HM190170.1, PFN3, LHFPL7, PRR23B, CT476828.21, CT476828.5, CT476828.20, RP11-44N21.2,
TEX44, LONRF2P1, AL591704.7, SSTR3, PRAMEF26, SPATA31A3, BHLHA9, SAPCD2P1, CABP2, NIPAL4, SAPCD2P4, AC138647.1, PRSS58, RARRES2P7, H2AC19, DUSP5, BCL2, PROB1, ISG20, ATP7B, TEC, RDH12, RP11-404F10.5, HMGN2P13, ADIRF,
LGI4, ANO7L1, TNNC2, KRT18P68, ZBTB42, CTD-3088G3.4, VN1R31P, TPT1P1, BANP, IGFBP4, RP11-136I13.1, SPSB1, RIPK1, RP11-395E19.4, FEZF2, LYSMD4, HES4, RHCG, RP11-89K18.1, OTOA, BLACE, RP11-758N13.3, B3GNT2, AANAT, CHCHD6,
ICAM1, KCNK7, BAG1, DUSP2, CGAS, RP5-1099C19.2, IFI35, ANHX, OR10J1, SLC38A5, DYRK3, KB-1410C5.1, RP11-380I10.2, IFI27, CLEC3B, CCL3, SCT, HOXD12, GPR132, TCN2, RP11-439I14.3, MS4A12, DNAAF1, C11orf96, ARID5A,
NT5C3A, GJA9, RPL36P2, TCHH, CNP, CLCF1, OR6K2, HMX1, ADAD2, TREH, SLC25A1P2, LIMS2, CH17-8C20.5, BCAR3, DHX58, RP11-157E21.2, TM4SF4, PRR21, RP11-393N4.2, AC018755.16, MASTL, RABGEF1, DRAP1, IL12A, HOXD8,
OR9I1, HSD17B14, YJU2, HIGD1AP18, HERC5, RTP4, KRTAP4-1, HAUS8P1, TMEM217, USP18, RP11-705C15.2, CCRL2, MGAM, TMEM54, CASP10, TNFSF9, PIM1, EXOSC9, TRADD, CCDC9, RP11-465B22.3, DUSP15, STX5, LAIR2, FRG2DP,
OR8G3, RNF223, RD3L, HIGD2B, GHSR, CLIC5, TENT4A, ZNFX1, C17orf67, ITPKC, RP11-113A11.3, BTG3, ISG15, PSCA, AKT2, PCSK5, SHFL, HESX1, TTC38, THAP3, SPHK1, C11orf91, RNF122, RP11-63E5.1, MOB2,
RTCB, CFLAR, XX-FW81066F1.2, WBP4, GADD45B, TNFSF10, PARP12, FMO4, SAP30BP, TECRP1, PGM5, RP11-626A5.2, PI4K2B, PERM1, IFIT5, RIPOR3, MRPS24, LMF1, RP5-892F13.2, SPTBN5, TNNT1, PHF11, SSTR2, SULT1C2P2, NFKBIE,
RP11-187C18.4, NANS, ABTB2, HSD17B3, SIX6, BCL2A1, CTSF, LY6K, STAT5A, RNF144B, RP11-45J1.1, SCN1B, RP11-368J21.3, NOD1, ACOX3, RPL7P18, HIVEP2, SOCS1, GTF2IRD1P1, SHF, TRAF1, RNF19B, MUC2, TMEM62, LRCH1,
CINP, SPMIP3, IL10, CTNNBL1, TLK2, TRAPPC6A, AP000721.4, NUDT14, EPSTI1, ICAM4, TRIP10, UBAC2, CCL4L2, MGMT, ASTL, RILP, CTD-3088G3.8, ARMC5, TJP2, NSMCE2, TRMT44, CCL4, EFNA1, ANKLE2, CCL3L3,
TSPAN33, ANKRD30BL, GCNT4, INAFM1, NRBP1, ATF7IP2, TNIP2, RP11-136F16.2, OASL, MX1, RPL23AP47, FNIP2, COPZ2, IFNLR1, GALNT3, KRT8P42, KRT8P45, RP5-1050K3.3, AAMDC, RAD9A, ATP10A, GMEB2, AC104057.1, AL592183.1, C19orf12,
LACTBL1, CICP20, C21orf91, IDUA, PNPT1, SETP9, AC006153.3, TICAM1, EHD1, RP11-468H14.1, KRT36, RP11-959F10.6, IFIT3, UPP1, RP11-569D9.5, ZNF784, MMP19, UBE2S, SDC4, DUX4L13, NEURL3, GNRH2, CLEC19A, PLLP, ZNF267
